regulation of synaptic transmission, glutamatergic (GO:0051966)
Drosophila melanogaster, FlyEnrichr library GO Biological Process GeneRIF Predicted zscore

Set type: genes predicted for the term from their co-expression with genes already linked to it

Genes (91):
Appl Syn Snap25 Hs3st-A cmpy eIF4EHP pan Plc21C fwe mei-P26 AGO1 Nlg3 2mit nSyb Nep3 Drep2 Sxl RhoGAPp190 ctp Rbfox1 Pc Sema1a ths Lrrk Ace
Shal Lis-1 dlg1 Atg1 g miple1 Actbeta EcR brp Fak CaMKII tow Nf1 chn Syt4 aPKC Eph Mkk4 Dap160 5-HT1A dnc shep jeb bchs Schip1
Tob Octalpha2R 5-HT2B unc-104 Galphao Syt1 Dlip3 Drep4 inaE pum Gfrl rg Unr shi Aplip1 Dop1R1 Zyx Hs3st-B Lrp4 Suv3 Alk Pka-C1 Pur-alpha Cow pre-mod(mdg4)-AD
Ten-a Nlg2 Lar side Ephrin elav unc-13 RabX4 CASK Rab3 wdb futsch Dop1R2 spen Csp fred
